GO term: sphingomyelin catabolic process
Species: Danio rerio
Database: Gene Ontology annotations
Description: The chemical reactions and pathways resulting in the breakdown of sphingomyelin, N-acyl-4-sphingenyl-1-O-phosphorylcholine.
Identifier: GO:0006685
Synonyms: sphingomyelin breakdown; sphingomyelin catabolism; sphingomyelin degradation
Parent terms: is a sphingomyelin metabolic process; is a phospholipid catabolic process; is a sphingolipid catabolic process
Aspect: biological process
Evidence codes: IBA biological aspect of ancestor; IEA electronic annotation; ISS sequence or structural similarity

Genes annotated directly (5):
- smpd5 (sphingomyelin phosphodiesterase 5): involved in, ISS
- smpdl3a (sphingomyelin phosphodiesterase acid like 3A): involved in, IEA
- smpd1 (sphingomyelin phosphodiesterase 1): involved in, IEA; IBA
- smpd4 (sphingomyelin phosphodiesterase 4): involved in, ISS; IBA
- smpdl3b (sphingomyelin phosphodiesterase acid like 3B): involved in, IEA
